# ornithine decarboxylase activity

Organism: Danio rerio
Source: Gene Ontology annotations
Aspect: molecular function
Evidence codes: IBA biological aspect of ancestor

Catalysis of the reaction: L-ornithine + H+ = CO2 + putrescine.

Genes annotated directly (2):
- azin1a (antizyme inhibitor 1a): enables, IBA
- azin1b (antizyme inhibitor 1b): enables, IBA

Identifier: GO:0004586
Parent terms: is a carboxy-lyase activity
